Gene list: PVM(WBbt:0004086)
Species: Caenorhabditis elegans
Database: WormEnrichr library Anatomic Associations WormBase 2018
Set type: genes associated with an anatomical structure

Genes (56):
acr-23 ani-1 baz-2 C03A3.3 cam-1 cct-2 cct-4 ceh-14 chdp-1 egl-21 egl-46 elp-1 flp-20 flp-8 frpr-4 gab-1 gar-1 goa-1 inx-7 kal-1 lgc-37 lin-14 lin-4 madd-2 mec-10
mec-17 mec-19 mec-2 mec-3 mec-4 mec-6 mec-7 mig-10 mig-5 mpz-1 mtd-1 nck-1 nlp-69 nssp-76 pat-4 pat-6 pdfr-1 pkc-1 rhgf-2 sax-7 scc-1 tba-1 tiam-1 top-1 unc-32
unc-36 unc-40 unc-53 unc-69 unc-8 zyg-8
